scleritis
Xenopus laevis, Alliance of Genome Resources disease annotations

Refers to any inflammation of the sclera including episcleritis, a benign condition affecting only the episclera, which is generally short-lived and easily treated. Classic scleritis, on the other hand, affects deeper tissue and is characterized by higher rates of visual acuity loss and even mortality, particularly in necrotizing form. Its characteristic symptom is severe and general head pain. Scleritis has also been associated with systemic collagen disease. Etiology is unknown but is thought to involve a local immune response. Treatment is difficult and includes administration of anti-inflammatory and immunosuppressive agents such as corticosteroids. Inflammation of the sclera may also be secondary to inflammation of adjacent tissues, such as the conjunctiva.

Identifier: DOID:13452
Synonyms: episcleritis; necrotizing scleritis
Parent terms: is a scleral disease
Evidence codes: IEA electronic annotation

Associated genes (2):
- tnf.L (tumor necrosis factor L homeolog): implicated via orthology, IEA based on TNF (Hsa)
- tnf.S (tumor necrosis factor S homeolog): implicated via orthology, IEA based on TNF (Hsa)
